Relations of Homo sapiens SNORD59A in curated interaction databases, through Pathway Commons

SNORD59A interacts with SIRT7 (BioGRID) [PMID 26867678].